DMRT1 (doublesex and mab-3 related transcription factor 1)
Homo sapiens, ChEA3 tissue library, colon

Content: genes co-expressed with the factor in samples of this tissue

Co-expressed genes (300):
RP11-576C12.1 DNAAF8 OR11H13P DEPDC4 PLAAT1 OR10J8P PABPC1P8 OR5P4P RP11-507K13.6 CST8 HNRNPMP2 MTND6P25 CLRN1 MTND5P21 HMGB1P32 RP11-331F4.1 OR4D7P AP1B1P1 RP11-101E19.7 UBTFL8 RPS10P21 RP11-10F11.3 OR13C5 RP11-286H14.1 OR7E111P
RBM46 TAS1R2 OR6W1P RP11-434D2.10 OR5BD1P RP5-837O21.2 CCDC28A-AS1 RP11-93H10.1 CTC-339O9.2 RP11-45J1.1 RP11-636N17.1 OR7A3P RP11-68L18.2 RP4-668E10.3 FABP3P2 BCL9P1 MS4A13 PRAMEF20 DDX39AP1 SUMO2P13 RP11-529J17.1 HNRNPH3P1 CTD-2272D18.2 RP11-252O18.2 RP11-348M3.6
OPHN1 RPL7L1P5 C4BPAP2 ZNF101P1 CNOT7P1 RP11-21G20.4 RPS26P5 RP11-609L23.2 RFC3P1 RP13-278H16.2 RBP3 BSPH1 RP11-432L12.1 CFAP157 PRSS37 GEMIN2 DACH2 MKNK2P1 BOLA3P4 HSPA8P13 SLC4A1APP2 PTCD2P2 RP11-55C6.1 KRTAP13-6P ZNF705CP
RP11-182E14.1 OR5H6 CTC-360J11.4 RP11-453O22.1 RP11-737G21.1 RP11-244H18.4 ZNF863P RP11-74D7.1 PRAMEF5 RP11-548K12.12 VN1R12P AC098614.3 ATP4B GS1-466O4.2 ART2P MTND2P4 RP11-58A17.3 RP3-393B19.1 SETP11 RP11-114H24.2 MARK2P12 CCDC40 RP11-624D20.1 RP11-191A15.2 RBM22P6
AC064853.3 PYDC1 CCDC34P1 CTD-2501O3.2 CHCHD4P2 RP11-180I4.1 RP11-1396O13.13 OR4K16P GINS3 RP11-317M22.1 CTC-535M15.1 CIR1P3 RP11-226P1.1 OPN1SW UBE2V1P8 SNX6P1 CDC27P3 LIN28AP2 CMB9-14B22.1 RP11-388E23.4 LL0XNC01-220B11.1 ECM1P2 PHB2P1 RP11-266I3.8 ALX1
PRAMEF33 PCNPP4 EXOC7P1 RP11-536C10.10 MTND1P29 AC007390.4 IRF5P1 SEPTIN7P5 RP11-129H15.1 HSP90AB7P THUMPD1P1 UNGP3 RP11-562I5.2 GPR149 OR51F5P NIPA2P4 VN1R110P RP11-320J16.1 RP11-128A6.3 RPS7P2 CTB-118P15.3 RP11-168A11.4 OR10D1P RP3-509I19.6 MORF4L1P6
RPS4XP4 MRPL50P4 RP11-344L13.1 RP11-373N24.2 SMC1B OR8I2 NUTF2P8 ZNF646P1 RP1-137F1.3 RP5-1121H13.1 RP11-374I15.1 OR11J5P RP11-162O12.1 RP11-265D19.8 MTCO2P18 ABCC9 RP11-107G24.3 RP3-358H7.1 RP11-753E22.3 RBM48P1 MRPL40P1 AP000244.11 RP11-19N8.2 ARF4P2 NMNAT1P2
RP11-815I22.1 RP11-478B9.2 STK33P1 MAGEB18 KRT32 OR8J2 CAGE1 SSX8P BX682235.1 TSEN15P1 CCDC73 RP11-316E14.2 RP11-325M4.2 AC105402.2 AC092013.1 EIF5P2 MTND6P20 RP11-778D9.9 OR1AA1P MARK2P13 AL031601.5 MRPS18CP4 RPS15AP27 RP11-593P24.4 EXOSC3P2
PSMD7P1 RP3-422G23.3 MTCO1P54 OR4K13 MTND4LP10 OR1X5P RP11-468N14.10 MTND6P11 SLC9B1P4 EEF1DP6 PPBPP1 TBC1D3P3 OR11G2 DKKL1 HNRNPRP2 OR6C66P MTATP6P25 RP11-568J23.7 MTND1P4 TMPRSS11A DUTP3 RP11-142L4.3 SPATA3 DNAH11 CTD-2651B20.4
PABPC1P6 TRIM60P16 TBC1D21 OR52I1 GYS2 MTCO1P6 MTCO1P19 CLDN25 RP11-583F2.1 RP11-626K17.5 RP11-366M4.15 OR2H1 ZNF33CP AC090955.5 RP3-455H14.1 AC016908.1 RP1-177A13.1 ZNF92P2 FTLP13 GAPDHP48 SCGB2A2 RP4-590F24.1 ZIM2 BSX CCND3P1
TOPAZ1 DUXAP1 SKA1 RP11-131K17.1 RP1-321E8.4 RP11-9L18.2 AC007204.3 IGHVII-44-2 CYCSP44 OR10H1 IGHVIII-82 RP11-227H15.7 AL023875.1 RP11-467M13.3 AC002553.4 NDUFA5P3 PAICSP2 TRIM60 WI2-2221J1.1 RP1-197J16.1 UBTFL3 RP11-109P14.8 CCDC177 KRTAP8-3P RPS17P11
RP11-312A15.1 CDH7 AC108032.1 RP11-366M4.18 RP11-1079K10.1 RP11-68D16.2 AC017078.1 RP11-173A8.2 RP11-510I6.3 SETP7 ADORA2BP1 DUXB LRRIQ3 RPS3AP17 RP11-480O10.2 ZNF114 CNN2P9 DPPA5P2 C2CD3 PRAMEF15 ORC6 RP13-140E4.1 B3GNTL1P2 CFTRP2 AC008264.4
